Organism: Homo sapiens
Source: TransmiR v3, literature

Regulated microRNAs, direction not stated (2):
- hsa-mir-17: PMID 23128393
- hsa-mir-20a: PMID 23128393

Transcription factor: TAF15 (TATA-box binding protein associated factor 15)
